Organism: Homo sapiens
Source: MSigDB 2026.2.Hs, BioCarta pathways

Members (27):
GH1 GHR GRB2 HNF1A HRAS INSR IRS1 JAK2 MAP2K1 MAPK1 MAPK3 PIK3CA PIK3CG PIK3R1 PLCG1 PRKCA PRKCB PTPN6 RAF1 RPS6KA1 SHC1 SLC2A4 SOCS1 SOS1 SRF
STAT5A STAT5B

Set: BIOCARTA_GH_PATHWAY
Growth Hormone Signaling Pathway. Growth hormone plays a major role in regulating growth during childhood and adolescence and also regulates metabolism. Defects in growth hormone signaling can result in dwarfism and decreases in growth hormone levels with age have been suggested to play a role in the reduced function of some physiological systems. Growth hormone signals a response in cells through the growth hormone receptor, a member of the cytokine receptor gene family. Growth hormone causes the receptor to dimerize, activating the JAK2 protein kinase. The activity of JAK2 mediates many of the downstream responses to growth hormone through phosphorylation of STAT transcription factors, MAP kinases, other kinase cascades and molecules involved in metabolism like IRS-1. Factors like SOCS and SHP-1 appear to play a role in the down regulation of signaling by growth hormone and cytokines.
